Organism: Homo sapiens
Source: ChEA3 tissue library, liver
Content: genes co-expressed with the factor in samples of this tissue

Co-expressed genes (300):
TTN, PDPR, KIF27, ZFP90, NBEA, ZNF512, AC009120.3, GUSBP1, ZNF518A, HAPSTR1, CERS6, FGF10, CCDC180, ZNF154, GAN, STRIP1, RPL23AP34, AC092835.2, ZNF605, SCN3A, NBPF1, DCP1A, OR2A1, CA5B, RP11-274B21.13,
RP11-252A24.2, PARGP1, TRIL, CSPG4P11, ZNF322, AF011889.5, CREB1, CROCCP3, RP11-458D21.5, RAB40A, PDPK2P, SFTA3, CTC-250P20.2, CHSY3, TBC1D26, PDPK1, ZNRF2P2, CHFR, CCDC150P1, RP11-303G3.6, CSPG4P10, CTD-2207L17.1, RP11-1277A3.2, BMS1P2, CSNK1G1,
AC018804.6, CTD-2666L21.1, RP11-403F21.4, UHRF2P1, API5P2, ANKRD18CP, ENPP7P7, LINC01347, RP11-763B22.7, EEF1DP2, TIAM2, AP000304.12, SMG1P6, MYLK4, ALX3, SDHAP1, CCDC192, FAM91A3P, PCBP2P1, UBE2L2, RP11-407P15.1, RP11-588H23.5, NUS1P2, ENPP7P4, ZKSCAN2,
HMGN2P28, RP11-885B4.2, RP5-1173I20.1, FER1L5, RP11-15H20.8, EIF2AK3, FBXW8, BP-2171C21.2, GPR79P, ZNF629, RP11-100G15.12, YAP1, AC027682.1, TAOK1, RBBP4P2, CCL27, CSNK2A3, PCBP2, VPS11, RP11-295H24.3, TSSK1B, PDXDC1, RP11-123K3.4, CHRNB2, RP11-23J9.6,
YTHDF3, ADAD2, RP3-449O17.1, MUC22, CCDC179, AC005779.2, BEND3P3, FAM91A1, HSFY2, CLDN34, BMS1P4, RP11-69H7.2, PARG, XKR7, UNC119B, RAB40AL, RP11-403I13.9, RP11-346J10.2, RP11-403I13.4, DEFB109D, EIF4ENIF1, BMS1P21, SPTLC1P1, ENPP7P1, RP4-614O4.11,
HCG22, ZNF705EP, ZFAT, SCAMP1, FAM25A, XX-FW81066F1.2, RP11-84A14.6, ANKRD20A17P, RP11-157L3.6, HNRNPA1P62, PFN1P6, LMAN1L, RP11-343C2.9, SPINK7, SCGB1A1, RP11-508N22.9, RP11-848G14.2, RP11-403P17.5, RP11-342A23.1, OR6M3P, RCN1, HMGN2P27, RP11-343C2.7, TMED11P, AC010642.2,
CTD-2285G11.1, GS1-259H13.13, TTBK2, ST3GAL1P1, RP11-15B24.3, CLCP1, RP11-369J21.13, MED28P7, SMURF2P1, AC007228.8, RP11-475I24.9, RPS21P4, RP11-741G21.1, MRPL35P3, CLCA4, H3-7, ST13P5, CTD-2547E10.6, GLUD1P6, PGBD4P3, ULK4P2, PPP1R2P2, SIGLEC22P, H3P4, RP11-381O7.3,
RP13-210D15.4, UBE2Q2P16, RP11-6B6.3, RPL13P6, ZNF550, RP11-551L14.8, RP5-937E21.8, AC007389.1, RP11-106M3.2, PSPC1P1, RP11-382B18.5, TEX12, CASP8AP2, RP11-1281K21.2, TSSK2, TRIM26BP, RP11-74M13.5, RP11-1223D19.2, GNRHR, KHDRBS2, PDE4DIPP4, AC213203.1, PFN1P3, PRIM2, SLC6A21P,
AC243587.1, HMGN2P5, BMS1P3, PSMB3P2, RP11-128B16.5, AC018735.1, ADRB3, LRRC77P, IMPA1P1, RP11-1221G12.2, ZNF785, CSPG4P5, ZBTB45P1, AC023908.1, BMS1P7, LRRC37BP1, GCSHP3, ANKRD20A5P, AL365273.1, RP11-795F19.5, MLEC, FAM238A, RP11-553K23.2, RP11-25H11.1, AP002884.2,
IDI2, ADAM20P1, VSTM2A, RP11-605P22.1, RP11-236F9.2, RSU1P3, RPSAP41, PDZK1P1, FADS2B, CTD-2313N18.7, IFITM4P, AC073135.8, CICP6, CALML3, RP11-611O2.3, RP11-353N4.5, DEFB109B, RP11-10G12.2, OR5AK2, OR5BK1P, RP11-697N18.3, RP11-23J9.7, RP11-212P7.1, NFATC3, HMGN2P38,
CTC-312O10.2, RP11-727A23.1, RP11-73B2.6, CH17-478G19.2, RP3-454G6.2, C5orf67, RP11-574E24.3, FAM25BP, HSD3BP5, SPDYE18, OFD1P6Y, ZNF705A, AC130709.1, ZNF718, RP11-98L12.2, RP11-322E11.6, LMOD1, C3orf80, CEP164P1, ZP3RP, ESRRAP2, ASB15, RPL23AP51, AC092798.2, AC000095.12,
HNRNPA1P7, RP11-211N8.3, TMEM200C, INHCAP, GJA9, RP11-478C6.2, MIPEPP3, SLC30A5, RP11-262H14.11, AC144568.4, GOLGA8M, RP11-266K4.1, ANTXRLP1, RP11-307N16.6, AC025263.3, FBP2, RP4-777O23.3, TRGV1, KIAA0040, ATE1OSP, AC010091.1, RP11-495P10.10, AC004381.8, FAM90A26, PFN1P4

Transcription factor: ZNF608 (zinc finger protein 608)
